# GO0008509 anion transmembrane transporter activity

Organism: Homo sapiens
Source: miEAA, miRWalk GO mature

microRNAs (12):
hsa-miR-33a-5p, hsa-miR-484, hsa-miR-92a-3p, hsa-miR-19a-3p, hsa-miR-455-3p, hsa-miR-26b-5p, hsa-miR-26a-5p, hsa-miR-16-5p, hsa-miR-758-3p, hsa-miR-27a-3p, hsa-miR-615-3p, hsa-miR-33b-5p
